Organism: Mus musculus
Source: MSigDB 2026.2.Mm, Mammalian Phenotype Ontology

Members (66):
Ncoa6, Hopx, Hexim1, Jarid2, Jmjd6, Hhex, Map3k7, Tll1, Evl, Srsf5, Pparg, Bmpr2, Crebbp, Flrt2, Sptan1, Mycn, Lrp2, Hspg2, Ep300, Zfpm2, Nfat5, Adgrg6, Vcam1, Gata4, Fgfr2,
Med1, Gja1, Abl1, Rxra, Pdpn, Fes, Sptbn1, Calr, Myh10, Calcrl, Rbp4, Ptpn11, Shroom3, Myl2, Ssr2, Ywhae, Atp11a, Foxp1, Hdac2, Chd4, Egln1, Casz1, Grk2, Rb1cc1, Arid3a,
Traf6, Mapk11, Brd2, Smarcd3, Atp2a2, Mapk7, Vegfa, Xirp2, Nodal, Nipbl, Nprl3, Tbx18, Qrich1, Rbpms, Arid2, Slc39a8

Gene set: MP_ABNORMAL_MYOCARDIUM_COMPACT_LAYER_MORPHOLOGY
any structural anomaly of the outer, dense layer of the myocardium uniting the epicardium and myocardium
Exact source: MP:0004056
